Mucolipidosis type II
Homo sapiens, Orphanet rare diseases and associated genes

A rare, severe form of mucolipidosis characterized by growth retardation, skeletal abnormalities (dysostosis multiplex, craniosynostosis, contractures of the joints and osteopenia), facial dysmorphism, stiff skin, obstructive airway, cardiomegaly and severe global developmental delay.

Identifier: ORPHA:576
Parent terms: is a Mucolipidosis; is a Multiple congenital anomalies/dysmorphic syndrome-intellectual disability; is a Genetic multiple congenital anomalies/dysmorphic syndrome-intellectual disability; is a Lysosomal storage disease with skeletal involvement

Associated genes (1):
- GNPTAB (N-acetylglucosamine-1-phosphate transferase subunits alpha and beta): disease-causing germline mutation(s) (loss of function), PMID:18425436
